lymphoid leukemia
Homo sapiens, Rat Genome Database disease ontology annotations

A leukemia that has material basis in a B-cell or T-cell lineage involving primarily the bone marrow and the peripheral blood.

Identifier: DOID:1037
Synonyms: lymphoblastic leukaemia; lymphocytic leukaemia; lymphocytic leukemia; lymphocytic leukemias; lymphoid leukemias
Parent terms: is a lymphoma; is a leukemia
Child terms with annotated genes: prolymphocytic leukemia (4); chronic lymphocytic leukemia (714); acute leukemia (276)
Further genes annotated only to more specific terms: 886
Evidence codes: EXP inferred from experiment; IAGP association of genotype and phenotype; IEP expression pattern; IMP mutant phenotype; ISO sequence orthology; ISS sequence or structural similarity

Genes annotated directly (21):
- MECOM (MDS1 and EVI1 complex locus): EXP from CTD PMID:23770046
- GSTT1 (glutathione S-transferase theta 1): susceptibility, IAGP PMID:22537952
- BCL2L1 (BCL2 like 1): IMP PMID:21998213
- ENG (endoglin): disease progression, IEP PMID:25030442
- KMT2A (lysine methyltransferase 2A): EXP from CTD PMID:17463288
- GSR (glutathione-disulfide reductase): IEP PMID:8569275
- GSTP1 (glutathione S-transferase pi 1): susceptibility, IAGP PMID:12010828
- FCGR2B (Fc gamma receptor IIb): treatment, IAGP PMID:20705761
- CDKN2B (cyclin dependent kinase inhibitor 2B): ISO PMID:10602427
- CLPTM1L (CLPTM1 like): EXP from CTD PMID:24292274
- VPS13A (vacuolar protein sorting 13 homolog A): IAGP from ClinVar PMID:25741868
- ETV6 (ETS variant transcription factor 6): IAGP PMID:9539781
- POT1 (protection of telomeres 1): EXP from CTD PMID:23502782
- RUNX1 (RUNX family transcription factor 1): IAGP PMID:9539781
- AICDA (activation induced cytidine deaminase): EXP from CTD PMID:23589568
- TERT (telomerase reverse transcriptase): EXP from CTD PMID:24292274
- TAL1 (TAL bHLH transcription factor 1, erythroid differentiation factor): ISS from MouseDO
- IPCEF1 (interaction protein for cytohesin exchange factors 1): EXP from CTD PMID:24292274
- LYL1 (LYL1 basic helix-loop-helix family member): EXP from CTD PMID:3162254
- GSTM1 (glutathione S-transferase mu 1): susceptibility, IAGP PMID:22537952
- FCGR2A (Fc gamma receptor IIa): treatment, IAGP PMID:20705761

Shown not to apply (2):
- FCGR2A : no association, IAGP PMID:15217834
- FCGR3A (Fc gamma receptor IIIa): no association, IAGP PMID:15217834
